# competitive fitness: increased (part 10 of 11)

Organism: Saccharomyces cerevisiae S288C
Source: Saccharomyces Genome Database phenotype annotations

The ability of a mutant strain to grow or survive under conditions of direct competition with wild type or other mutants.

Genes whose perturbation gives this phenotype, continued:
- ATG38: null, competitive growth, minimal medium, Relative fitness score: 1.008 PMID:18622397
- ADY3: null, competitive growth, minimal medium, Relative fitness score: 1.008 PMID:18622397
- SWC7: null, competitive growth, minimal medium, Relative fitness score: 1.014 PMID:18622397; null, homozygous diploid, competitive growth, glycerol medium (YPG) PMID:23103169; null, homozygous diploid, competitive growth, synthetic complete medium (SC) PMID:23103169
- ECM38 (gamma-glutamyltransferase): null, competitive growth, minimal medium, Relative fitness score: 1.011 PMID:18622397
- DOA1: null, homozygous diploid, competitive growth, glycerol medium (YPG) PMID:23103169
- BNS1: null, competitive growth, minimal medium, Relative fitness score: 1.008 PMID:18622397
- PHO13: null, competitive growth, minimal medium, Relative fitness score: 1.004 PMID:18622397; null, homozygous diploid, competitive growth, synthetic complete medium (SC) PMID:23103169
- IFA38: null, homozygous diploid, competitive growth, rich medium (YPD) w/6% ethanol (ETH) PMID:23103169; null, homozygous diploid, competitive growth, synthetic oak exudate medium (OAK) PMID:23103169
- SLM1: null, competitive growth, minimal medium, Relative fitness score: 1.016 PMID:18622397; null, homozygous diploid, competitive growth, glycerol medium (YPG) PMID:23103169; null, homozygous diploid, competitive growth, rich medium (YPD) w/6% ethanol (ETH) PMID:23103169
- YKR041W: null, competitive growth, minimal medium, Relative fitness score: 1.025 PMID:18622397
- RPS10A: null, competitive growth, minimal medium, Relative fitness score: 1.011 PMID:18622397
- ERV14: null, homozygous diploid, competitive growth, conditions that mimic Phase II of a batch fermentation (equi PMID:24040173
- HEH2 (Heh2p): null, competitive growth, minimal medium, Relative fitness score: 1.003 PMID:18622397
- MPD1: null, competitive growth, minimal medium, Relative fitness score: 1.004 PMID:18622397
- FSH3: null, competitive growth, minimal medium, Relative fitness score: 1.01 PMID:18622397
- NSE4: reduction of function, competitive growth, minimal medium, Relative fitness score: 1.003 PMID:18622397
- GRS1: reduction of function, competitive growth, minimal medium, Relative fitness score: 1.002 PMID:18622397
- BUD17: null, competitive growth, minimal medium, Relative fitness score: 1.014 PMID:18622397
- YIR020C (uncharacterized protein): null, competitive growth, minimal medium, Relative fitness score: 1.001 PMID:18622397
- RIT1: null, competitive growth, minimal medium, Relative fitness score: 1.006 PMID:18622397
- ETT1 (Ett1p): null, competitive growth, minimal medium, Relative fitness score: 1.001 PMID:18622397; null, homozygous diploid, competitive growth, synthetic complete medium (SC) PMID:23103169; null, homozygous diploid, competitive growth, conditions that mimic Phase I of a batch fermentation (equiv PMID:24040173
- YDR239C (uncharacterized protein): null, competitive growth, minimal medium, Relative fitness score: 1.002 PMID:18622397
- FAA4: null, competitive growth, minimal medium, Relative fitness score: 1.002 PMID:18622397
- YHC3: null, competitive growth, minimal medium, Relative fitness score: 1.014 PMID:18622397
- IME1: null, competitive growth, minimal medium, Relative fitness score: 1.024 PMID:18622397
- DER1: null, competitive growth, minimal medium, Relative fitness score: 1.008 PMID:18622397
- HEM13: reduction of function, competitive growth, minimal medium, Relative fitness score: 1.006 PMID:18622397
- GND2 (phosphogluconate dehydrogenase (decarboxylating) GND2): null, competitive growth, minimal medium, Relative fitness score: 1.003 PMID:18622397
- GIT1: null, competitive growth, minimal medium, Relative fitness score: 1.017 PMID:18622397; null, homozygous diploid, competitive growth, synthetic complete medium (SC) PMID:23103169
- IDP1: null, competitive growth, minimal medium, Relative fitness score: 1.002 PMID:18622397
- APS1: null, homozygous diploid, competitive growth, synthetic complete medium (SC) PMID:23103169
- YBR277C: null, homozygous diploid, competitive growth, glycerol medium (YPG) PMID:23103169; null, homozygous diploid, competitive growth, conditions that mimic Phase I of a batch fermentation (equiv PMID:24040173
- ASH1: null, competitive growth, minimal medium, Relative fitness score: 1.029 PMID:18622397
- URC2: null, homozygous diploid, competitive growth, rich medium (YPD) w/6% ethanol (ETH) PMID:23103169
- FMP48: null, homozygous diploid, competitive growth, glycerol medium (YPG) PMID:23103169; null, homozygous diploid, competitive growth, synthetic complete medium (SC) PMID:23103169
- HOB2: null, competitive growth, minimal medium, Relative fitness score: 1.011 PMID:18622397
- EMP70: null, competitive growth, minimal medium, Relative fitness score: 1.009 PMID:18622397
- CRN1: null, homozygous diploid, competitive growth, rich medium (YPD) w/6% ethanol (ETH) PMID:23103169
- MRX12: null, homozygous diploid, competitive growth, glycerol medium (YPG) PMID:23103169
- GZF3: null, homozygous diploid, competitive growth, rich medium (YPD) w/6% ethanol (ETH) PMID:23103169; null, homozygous diploid, competitive growth, synthetic oak exudate medium (OAK) PMID:23103169
- RNH1: null, homozygous diploid, competitive growth, glycerol medium (YPG) PMID:23103169
- DIT2: null, homozygous diploid, competitive growth, rich medium (YPD) w/6% ethanol (ETH) PMID:23103169
- SIA1: null, competitive growth, minimal medium, Relative fitness score: 1.004 PMID:18622397
- BOL2: null, homozygous diploid, competitive growth, glycerol medium (YPG) PMID:23103169
- GPX2: null, competitive growth, minimal medium, Relative fitness score: 1.01 PMID:18622397
- MET3: null, competitive growth, minimal medium, Relative fitness score: 1.003 PMID:18622397; null, homozygous diploid, competitive growth, glycerol medium (YPG) PMID:23103169
- AHC2: null, competitive growth, minimal medium, Relative fitness score: 1.011 PMID:18622397
- KSS1: null, competitive growth, minimal medium, Relative fitness score: 1.001 PMID:18622397
- YLR287C: null, competitive growth, minimal medium, Relative fitness score: 1.008 PMID:18622397; null, homozygous diploid, competitive growth, rich medium (YPD) w/6% ethanol (ETH) PMID:23103169
- ZEO1: null, competitive growth, minimal medium, Relative fitness score: 1.033 PMID:18622397
- GWT1 (glucosaminyl-phosphotidylinositol O-acyltransferase): reduction of function, competitive growth, minimal medium, Relative fitness score: 1.002 PMID:18622397
- HPM1: null, homozygous diploid, competitive growth, glycerol medium (YPG) PMID:23103169; null, homozygous diploid, competitive growth, synthetic oak exudate medium (OAK) PMID:23103169; null, homozygous diploid, competitive growth, conditions that mimic Phase I of a batch fermentation (equiv PMID:24040173; 1 more
- LAG2: null, homozygous diploid, competitive growth, glycerol medium (YPG) PMID:23103169; null, homozygous diploid, competitive growth, synthetic complete medium (SC) PMID:23103169
- UBP8: null, homozygous diploid, competitive growth, glycerol medium (YPG) PMID:23103169; null, homozygous diploid, competitive growth, conditions that mimic Phase II of a batch fermentation (equi PMID:24040173
- FCY22: null, competitive growth, minimal medium, Relative fitness score: 1.043 PMID:18622397
- YAL042C-A: null, homozygous diploid, competitive growth, synthetic complete medium (SC) PMID:23103169
- CNL1: null, homozygous diploid, competitive growth, rich medium (YPD) w/6% ethanol (ETH) PMID:23103169; null, homozygous diploid, competitive growth, synthetic complete medium (SC) PMID:23103169
- YMR254C (uncharacterized protein): null, competitive growth, minimal medium, Relative fitness score: 1.001 PMID:18622397
- KCH1: null, competitive growth, minimal medium, Relative fitness score: 1.004 PMID:18622397
- EFM2: null, homozygous diploid, competitive growth, rich medium (YPD) w/6% ethanol (ETH) PMID:23103169
- CIN1: null, competitive growth, minimal medium, Relative fitness score: 1.009 PMID:18622397
- AQY3: null, homozygous diploid, competitive growth, glycerol medium (YPG) PMID:23103169
- GLT1: null, homozygous diploid, competitive growth, glycerol medium (YPG) PMID:23103169
- MIC12: null, homozygous diploid, competitive growth, rich medium (YPD) w/6% ethanol (ETH) PMID:23103169
- DTD1: null, competitive growth, minimal medium, Relative fitness score: 1.001 PMID:18622397
- CWP1: null, competitive growth, minimal medium, Relative fitness score: 1.005 PMID:18622397
- RAD10 (DNA repair protein RAD10): null, competitive growth, minimal medium, Relative fitness score: 1.003 PMID:18622397
- FRT2: null, homozygous diploid, competitive growth, synthetic complete medium (SC) PMID:23103169
- DUR12: null, competitive growth, minimal medium, Relative fitness score: 1.008 PMID:18622397; null, homozygous diploid, competitive growth, conditions that mimic Phase I of a batch fermentation (equiv PMID:24040173
- PRP2: reduction of function, competitive growth, minimal medium, Relative fitness score: 1.005 PMID:18622397
- DPP1: null, homozygous diploid, competitive growth, rich medium (YPD) w/6% ethanol (ETH) PMID:23103169
- CHS2: reduction of function, competitive growth, minimal medium, Relative fitness score: 1.006 PMID:18622397
- HMG2: null, homozygous diploid, competitive growth, rich medium (YPD) w/6% ethanol (ETH) PMID:23103169
- RMA1 (putative tetrahydrofolate synthase): null, competitive growth, minimal medium, Relative fitness score: 1.007 PMID:18622397
- YKL162C-A: null, homozygous diploid, competitive growth, glycerol medium (YPG) PMID:23103169
- ERP6: null, competitive growth, minimal medium, Relative fitness score: 1.005 PMID:18622397
- SET4: null, competitive growth, minimal medium, Relative fitness score: 1.002 PMID:18622397; null, homozygous diploid, competitive growth, rich medium (YPD) w/6% ethanol (ETH) PMID:23103169
- CSI2: null, competitive growth, minimal medium, Relative fitness score: 1.007 PMID:18622397
- SWP1: reduction of function, competitive growth, minimal medium, Relative fitness score: 1.007 PMID:18622397
- DCI1: null, homozygous diploid, competitive growth, rich medium (YPD) w/6% ethanol (ETH) PMID:23103169
- RAD24: null, competitive growth, minimal medium, Relative fitness score: 1.002 PMID:18622397
- YOL131W: null, competitive growth, minimal medium, Relative fitness score: 1.001 PMID:18622397
- AIM33: null, homozygous diploid, competitive growth, synthetic complete medium (SC) PMID:23103169
- ALG12 (dolichyl-P-Man:Man(7)GlcNAc(2)-PP-dolichol alpha-1,6-mannosyltransferase): null, competitive growth, minimal medium, Relative fitness score: 1.016 PMID:18622397; null, homozygous diploid, competitive growth, glycerol medium (YPG) PMID:23103169
- SHC1: null, competitive growth, minimal medium, Relative fitness score: 1.001 PMID:18622397
- ARO10 (phenylpyruvate decarboxylase ARO10): null, competitive growth, minimal medium, Relative fitness score: 1.006 PMID:18622397
- ATP2: null, competitive growth, minimal medium, Relative fitness score: 1.003 PMID:18622397
- YOR072W: null, competitive growth, minimal medium, Relative fitness score: 1.007 PMID:18622397
- DFG16: null, homozygous diploid, competitive growth, synthetic oak exudate medium (OAK) PMID:23103169
- YEF1: null, homozygous diploid, competitive growth, glycerol medium (YPG) PMID:23103169
- BIT2: null, competitive growth, minimal medium, Relative fitness score: 1.02 PMID:18622397
- IGO2: null, homozygous diploid, competitive growth, glycerol medium (YPG) PMID:23103169
- TES1: null, competitive growth, minimal medium, Relative fitness score: 1.007 PMID:18622397
- PCA1: null, competitive growth, YPD PMID:23103169; null, homozygous diploid, competitive growth, glycerol medium (YPG) PMID:23103169; null, homozygous diploid, competitive growth, synthetic complete medium (SC) PMID:23103169; 1 more
- CTS2: null, competitive growth, minimal medium, Relative fitness score: 1.003 PMID:18622397; null, homozygous diploid, competitive growth, glycerol medium (YPG) PMID:23103169; null, homozygous diploid, competitive growth, rich medium (YPD) w/6% ethanol (ETH) PMID:23103169
- TVP15: null, competitive growth, minimal medium, Relative fitness score: 1.002 PMID:18622397
- OPY1: null, homozygous diploid, competitive growth, synthetic oak exudate medium (OAK) PMID:23103169
- SEG2: null, competitive growth, minimal medium, Relative fitness score: 1.004 PMID:18622397
- GIC1: null, competitive growth, minimal medium, Relative fitness score: 1.011 PMID:18622397
- ALY2: null, competitive growth, minimal medium, Relative fitness score: 1.011 PMID:18622397; null, homozygous diploid, competitive growth, rich medium (YPD) w/6% ethanol (ETH) PMID:23103169
- GAS2: null, competitive growth, minimal medium, Relative fitness score: 1.03 PMID:18622397
- CLB3: null, homozygous diploid, competitive growth, rich medium (YPD) w/6% ethanol (ETH) PMID:23103169
- YKR018C: null, competitive growth, minimal medium, Relative fitness score: 1.012 PMID:18622397
- GLC3: null, competitive growth, minimal medium, Relative fitness score: 1.002 PMID:18622397
- YLR345W (bifunctional fructose-2,6-bisphosphate 2-phosphatase/6-phosphofructo-2-kinase): null, competitive growth, minimal medium, Relative fitness score: 1.016 PMID:18622397
- HMI1: null, competitive growth, minimal medium, Relative fitness score: 1.011 PMID:18622397
- AFI1: null, homozygous diploid, competitive growth, glycerol medium (YPG) PMID:23103169; null, homozygous diploid, competitive growth, synthetic oak exudate medium (OAK) PMID:23103169
- ENT2: null, competitive growth, minimal medium, Relative fitness score: 1.013 PMID:18622397; null, homozygous diploid, competitive growth, glycerol medium (YPG) PMID:23103169
- LIH1: null, competitive growth, minimal medium, Relative fitness score: 1.032 PMID:18622397
- PIG2: null, competitive growth, minimal medium, Relative fitness score: 1.002 PMID:18622397; null, homozygous diploid, competitive growth, glycerol medium (YPG) PMID:23103169; null, homozygous diploid, competitive growth, rich medium (YPD) w/6% ethanol (ETH) PMID:23103169
- GID10: null, competitive growth, minimal medium, Relative fitness score: 1.001 PMID:18622397; null, homozygous diploid, competitive growth, glycerol medium (YPG) PMID:23103169
- RFT1: reduction of function, competitive growth, minimal medium, Relative fitness score: 1.007 PMID:18622397
- IAI11: null, homozygous diploid, competitive growth, rich medium (YPD) w/6% ethanol (ETH) PMID:23103169; null, homozygous diploid, competitive growth, synthetic oak exudate medium (OAK) PMID:23103169
- TOD6: null, competitive growth, minimal medium, Relative fitness score: 1.028 PMID:18622397; null, competitive growth, YPD PMID:23103169; null, homozygous diploid, competitive growth, glycerol medium (YPG) PMID:23103169; 2 more
- TFB6: null, competitive growth, minimal medium, Relative fitness score: 1.003 PMID:18622397
- SBH2: null, homozygous diploid, competitive growth, synthetic complete medium (SC) PMID:23103169
- ATG39: null, competitive growth, minimal medium, Relative fitness score: 1.003 PMID:18622397
- ATP18: null, homozygous diploid, competitive growth, synthetic complete medium (SC) PMID:23103169
- BFR2: reduction of function, competitive growth, minimal medium, Relative fitness score: 1.003 PMID:18622397
- MNT3: null, competitive growth, minimal medium, Relative fitness score: 1.001 PMID:18622397; null, homozygous diploid, competitive growth, synthetic complete medium (SC) PMID:23103169
- SFH1: reduction of function, competitive growth, minimal medium, Relative fitness score: 1.006 PMID:18622397
- YHR078W: null, competitive growth, minimal medium, Relative fitness score: 1.009 PMID:18622397; null, homozygous diploid, competitive growth, glycerol medium (YPG) PMID:23103169
- HUB1: null, competitive growth, minimal medium, Relative fitness score: 1.009 PMID:18622397; null, homozygous diploid, competitive growth, rich medium (YPD) w/6% ethanol (ETH) PMID:23103169
- UBP9: null, competitive growth, minimal medium, Relative fitness score: 1.021 PMID:18622397
- CMK1: null, competitive growth, minimal medium, Relative fitness score: 1.022 PMID:18622397
- GID8: null, homozygous diploid, competitive growth, synthetic complete medium (SC) PMID:23103169
- YCR090C: null, competitive growth, minimal medium, Relative fitness score: 1.004 PMID:18622397
- CHK1: null, competitive growth, minimal medium, Relative fitness score: 1.002 PMID:18622397
- ZNF1: null, competitive growth, minimal medium, Relative fitness score: 1.03 PMID:18622397
- ATG12 (Atg12p): null, homozygous diploid, competitive growth, rich medium (YPD) w/6% ethanol (ETH) PMID:23103169
- YBR259W: null, competitive growth, minimal medium, Relative fitness score: 1.003 PMID:18622397
- AHK1: null, competitive growth, YPD PMID:23103169
- DLS1: null, homozygous diploid, competitive growth, rich medium (YPD) w/6% ethanol (ETH) PMID:23103169; null, homozygous diploid, competitive growth, synthetic oak exudate medium (OAK) PMID:23103169
- POP3: reduction of function, competitive growth, minimal medium, Relative fitness score: 1.003 PMID:18622397
- YML018C: null, homozygous diploid, competitive growth, glycerol medium (YPG) PMID:23103169
- PCD1: null, competitive growth, minimal medium, Relative fitness score: 1.007 PMID:18622397; null, homozygous diploid, competitive growth, rich medium (YPD) w/6% ethanol (ETH) PMID:23103169; null, homozygous diploid, competitive growth, synthetic complete medium (SC) PMID:23103169
- CAB5: reduction of function, competitive growth, minimal medium, Relative fitness score: 1.004 PMID:18622397
- CWC21: null, homozygous diploid, competitive growth, rich medium (YPD) w/6% ethanol (ETH) PMID:23103169
- RDL2: null, competitive growth, minimal medium, Relative fitness score: 1.013 PMID:18622397
- KRE9: reduction of function, competitive growth, minimal medium, Relative fitness score: 1.004 PMID:18622397
- YCR022C: null, competitive growth, minimal medium, Relative fitness score: 1.009 PMID:18622397; null, homozygous diploid, competitive growth, glycerol medium (YPG) PMID:23103169; null, homozygous diploid, competitive growth, rich medium (YPD) w/6% ethanol (ETH) PMID:23103169
- TDA10: null, homozygous diploid, competitive growth, glycerol medium (YPG) PMID:23103169; null, homozygous diploid, competitive growth, synthetic oak exudate medium (OAK) PMID:23103169
- PTC4: null, homozygous diploid, competitive growth, glycerol medium (YPG) PMID:23103169
- HIS6 (1-(5-phosphoribosyl)-5- ((5-phosphoribosylamino)methylideneamino)imidazole-4-carboxamide isomerase HIS6): null, homozygous diploid, competitive growth, glycerol medium (YPG) PMID:23103169
- BCH1: null, homozygous diploid, competitive growth, glycerol medium (YPG) PMID:23103169; null, homozygous diploid, competitive growth, synthetic complete medium (SC) PMID:23103169
- PEX21 (Pex21p): null, homozygous diploid, competitive growth, glycerol medium (YPG) PMID:23103169; null, homozygous diploid, competitive growth, synthetic complete medium (SC) PMID:23103169
- DAL1: null, competitive growth, minimal medium, Relative fitness score: 1.007 PMID:18622397
- AMA1 (Ama1p): null, homozygous diploid, competitive growth, rich medium (YPD) w/6% ethanol (ETH) PMID:23103169
- SFK1: null, competitive growth, minimal medium, Relative fitness score: 1.006 PMID:18622397
- DDE1 (Dde1p): null, competitive growth, minimal medium, Relative fitness score: 1.011 PMID:18622397; null, homozygous diploid, competitive growth, glycerol medium (YPG) PMID:23103169; null, homozygous diploid, competitive growth, rich medium (YPD) w/6% ethanol (ETH) PMID:23103169
- NFT1 (putative multidrug transporter NFT1): null, competitive growth, minimal medium, Relative fitness score: 1.013 PMID:18622397
- DMA2: null, competitive growth, minimal medium, Relative fitness score: 1.018 PMID:18622397; null, homozygous diploid, competitive growth, glycerol medium (YPG) PMID:23103169; null, homozygous diploid, competitive growth, rich medium (YPD) w/6% ethanol (ETH) PMID:23103169
- PTR2: null, competitive growth, minimal medium, Relative fitness score: 1.001 PMID:18622397
- DMO1: null, homozygous diploid, competitive growth, synthetic complete medium (SC) PMID:23103169
- BSC1: null, competitive growth, minimal medium, Relative fitness score: 1.005 PMID:18622397; null, competitive growth, YPD PMID:23103169; null, homozygous diploid, competitive growth, glycerol medium (YPG) PMID:23103169; 2 more
- SPO75: null, competitive growth, minimal medium, Relative fitness score: 1.01 PMID:18622397
- PEX11: null, competitive growth, minimal medium, Relative fitness score: 1.004 PMID:18622397
- UNG1: null, competitive growth, YPD PMID:23103169; null, homozygous diploid, competitive growth, glycerol medium (YPG) PMID:23103169; null, homozygous diploid, competitive growth, synthetic complete medium (SC) PMID:23103169; 1 more
- YDR250C: null, competitive growth, minimal medium, Relative fitness score: 1.012 PMID:18622397
- INP54: null, competitive growth, minimal medium, Relative fitness score: 1.003 PMID:18622397
- MRX9: null, homozygous diploid, competitive growth, glycerol medium (YPG) PMID:23103169; null, homozygous diploid, competitive growth, rich medium (YPD) w/6% ethanol (ETH) PMID:23103169
- NGL1: null, competitive growth, minimal medium, Relative fitness score: 1.002 PMID:18622397
- YRB2: reduction of function, competitive growth, minimal medium, Relative fitness score: 1.001 PMID:18622397
- PST1: null, competitive growth, minimal medium, Relative fitness score: 1.003 PMID:18622397
- AAC1: null, competitive growth, minimal medium, Relative fitness score: 1.007 PMID:18622397; null, homozygous diploid, competitive growth, rich medium (YPD) w/6% ethanol (ETH) PMID:23103169; null, homozygous diploid, competitive growth, synthetic complete medium (SC) PMID:23103169
- DCG1: null, competitive growth, minimal medium, Relative fitness score: 1.007 PMID:18622397
- SGV1: reduction of function, competitive growth, minimal medium, Relative fitness score: 1.006 PMID:18622397
- YCR049C: null, competitive growth, minimal medium, Relative fitness score: 1.006 PMID:18622397; null, homozygous diploid, competitive growth, glycerol medium (YPG) PMID:23103169; null, homozygous diploid, competitive growth, synthetic complete medium (SC) PMID:23103169
- JID1: null, homozygous diploid, competitive growth, synthetic complete medium (SC) PMID:23103169
- NCL1: null, homozygous diploid, competitive growth, glycerol medium (YPG) PMID:23103169
- YLR428C: null, homozygous diploid, competitive growth, rich medium (YPD) w/6% ethanol (ETH) PMID:23103169
- EPS1: null, competitive growth, minimal medium, Relative fitness score: 1.001 PMID:18622397; null, homozygous diploid, competitive growth, glycerol medium (YPG) PMID:23103169; null, homozygous diploid, competitive growth, rich medium (YPD) w/6% ethanol (ETH) PMID:23103169
- YGL149W: null, homozygous diploid, competitive growth, rich medium (YPD) w/6% ethanol (ETH) PMID:23103169
- YRM1: null, competitive growth, minimal medium, Relative fitness score: 1.007 PMID:18622397
- YLR217W: null, homozygous diploid, competitive growth, synthetic complete medium (SC) PMID:23103169
- PFA4: null, competitive growth, minimal medium, Relative fitness score: 1.004 PMID:18622397; null, homozygous diploid, competitive growth, synthetic complete medium (SC) PMID:23103169; null, homozygous diploid, competitive growth, conditions that mimic Phase I of a batch fermentation (equiv PMID:24040173
- SDD3: null, competitive growth, minimal medium, Relative fitness score: 1.036 PMID:18622397
- ATX2: null, competitive growth, minimal medium, Relative fitness score: 1.005 PMID:18622397
- MDG1: null, competitive growth, minimal medium, Relative fitness score: 1.001 PMID:18622397
- DLD2: null, competitive growth, minimal medium, Relative fitness score: 1.006 PMID:18622397
- ECO1: reduction of function, competitive growth, minimal medium, Relative fitness score: 1.002 PMID:18622397
- PMP2: null, competitive growth, minimal medium, Relative fitness score: 1.005 PMID:18622397
- NOP9: reduction of function, competitive growth, minimal medium, Relative fitness score: 1.009 PMID:18622397
- MNR2: null, homozygous diploid, competitive growth, glycerol medium (YPG) PMID:23103169; null, homozygous diploid, competitive growth, synthetic oak exudate medium (OAK) PMID:23103169
- MAM1: null, competitive growth, minimal medium, Relative fitness score: 1.001 PMID:18622397; null, homozygous diploid, competitive growth, glycerol medium (YPG) PMID:23103169; null, homozygous diploid, competitive growth, rich medium (YPD) w/6% ethanol (ETH) PMID:23103169
- SLK19: null, homozygous diploid, competitive growth, glycerol medium (YPG) PMID:23103169; null, homozygous diploid, competitive growth, synthetic complete medium (SC) PMID:23103169
- YLR124W: null, competitive growth, minimal medium, Relative fitness score: 1.015 PMID:18622397; null, homozygous diploid, competitive growth, glycerol medium (YPG) PMID:23103169; null, homozygous diploid, competitive growth, rich medium (YPD) w/6% ethanol (ETH) PMID:23103169
- YNR064C: null, competitive growth, minimal medium, Relative fitness score: 1.005 PMID:18622397
- FIR1: null, competitive growth, minimal medium, Relative fitness score: 1.005 PMID:18622397; null, homozygous diploid, competitive growth, glycerol medium (YPG) PMID:23103169; null, homozygous diploid, competitive growth, synthetic complete medium (SC) PMID:23103169
- NOG2: reduction of function, competitive growth, minimal medium, Relative fitness score: 1.006 PMID:18622397
- MPS2: reduction of function, competitive growth, minimal medium, Relative fitness score: 1.001 PMID:18622397
- PAN3: null, competitive growth, minimal medium, Relative fitness score: 1.017 PMID:18622397; null, homozygous diploid, competitive growth, glycerol medium (YPG) PMID:23103169; null, homozygous diploid, competitive growth, rich medium (YPD) w/6% ethanol (ETH) PMID:23103169
- CTT1: null, homozygous diploid, competitive growth, glycerol medium (YPG) PMID:23103169
- SCM4: null, homozygous diploid, competitive growth, glycerol medium (YPG) PMID:23103169; null, homozygous diploid, competitive growth, rich medium (YPD) w/6% ethanol (ETH) PMID:23103169
- TAX4: null, competitive growth, minimal medium, Relative fitness score: 1.004 PMID:18622397
- YCG1: reduction of function, competitive growth, minimal medium, Relative fitness score: 1.005 PMID:18622397
- YOL014W: null, competitive growth, minimal medium, Relative fitness score: 1.033 PMID:18622397
- REE1: null, homozygous diploid, competitive growth, glycerol medium (YPG) PMID:23103169; null, homozygous diploid, competitive growth, synthetic complete medium (SC) PMID:23103169; null, homozygous diploid, competitive growth, conditions that mimic Phase I of a batch fermentation (equiv PMID:24040173
- WSC2: null, competitive growth, minimal medium, Relative fitness score: 1.001 PMID:18622397; null, homozygous diploid, competitive growth, synthetic complete medium (SC) PMID:23103169
- COX5B: null, competitive growth, minimal medium, Relative fitness score: 1.007 PMID:18622397; null, homozygous diploid, competitive growth, rich medium (YPD) w/6% ethanol (ETH) PMID:23103169
- TFB3: reduction of function, competitive growth, minimal medium, Relative fitness score: 1.008 PMID:18622397
- UBR2: null, competitive growth, minimal medium, Relative fitness score: 1.002 PMID:18622397
- TEL2: reduction of function, competitive growth, minimal medium, Relative fitness score: 1.003 PMID:18622397
- VID30: null, homozygous diploid, competitive growth, synthetic complete medium (SC) PMID:23103169
- YDL071C: null, homozygous diploid, competitive growth, glycerol medium (YPG) PMID:23103169
- IOC2: null, homozygous diploid, competitive growth, glycerol medium (YPG) PMID:23103169
- DBF20: null, competitive growth, minimal medium, Relative fitness score: 1.021 PMID:18622397; null, homozygous diploid, competitive growth, glycerol medium (YPG) PMID:23103169
- KTR4: null, competitive growth, minimal medium, Relative fitness score: 1.022 PMID:18622397
- EMA35: null, competitive growth, minimal medium, Relative fitness score: 1.002 PMID:18622397
- ADE6: null, competitive growth, minimal medium, Relative fitness score: 1.008 PMID:18622397
- YSR3: null, competitive growth, minimal medium, Relative fitness score: 1.007 PMID:18622397
- FAR3: null, homozygous diploid, competitive growth, synthetic complete medium (SC) PMID:23103169
- NSE5 (Smc5-Smc6 complex subunit NSE5): reduction of function, competitive growth, minimal medium, Relative fitness score: 1.003 PMID:18622397
- ATG20: null, competitive growth, minimal medium, Relative fitness score: 1.008 PMID:18622397; null, homozygous diploid, competitive growth, glycerol medium (YPG) PMID:23103169
- MMP1 (S-methylmethionine permease MMP1): null, competitive growth, minimal medium, Relative fitness score: 1.003 PMID:18622397
- KKQ8: null, competitive growth, minimal medium, Relative fitness score: 1.004 PMID:18622397
- CPR4: null, competitive growth, minimal medium, Relative fitness score: 1.015 PMID:18622397

Child terms with annotated genes: competitive fitness: increased (ethanol) (635)
